RMDN2 (Homo sapiens): relations recorded in curated interaction databases

RMDN2 interacts with ACBD5 (BioGRID) [PMID 34079125]; AGTRAP (IntAct/BioGRID) [PMID 25416956, 32296183]; AKAP1 (BioGRID) [PMID 34079125]; ARMC6 (IntAct/BioGRID) [PMID 28514442, 33961781]; CMTM5 (IntAct/BioGRID) [PMID 25416956, 32296183]; DIABLO (IntAct/BioGRID) [PMID 32296183]; HSD17B11 (IntAct/BioGRID) [PMID 32296183]; IQGAP1 (IntAct/BioGRID) [PMID 30021884]; LMNA (BioGRID) [PMID 24623722]; MTCH2 (BioGRID) [PMID 32877691]; NEUROG3 (IntAct/BioGRID) [PMID 28514442, 33961781]; OCIAD1 (BioGRID) [PMID 32877691]; RDH10 (IntAct/BioGRID) [PMID 32296183]; RMDN3 (IntAct/BioGRID) [PMID 26186194, 28514442, 33961781]; RTN3 (IntAct/BioGRID) [PMID 32296183]; SAAL1 (BioGRID) [PMID 33961781]; SAR1A (IntAct/BioGRID) [PMID 32296183]; SLC25A46 (BioGRID) [PMID 32877691]; SLC39A8 (IntAct/BioGRID) [PMID 28514442, 33961781]; STX1A (IntAct/BioGRID) [PMID 32296183]; THAP4 (IntAct/BioGRID) [PMID 32296183]; TNFRSF10D (IntAct/BioGRID) [PMID 32296183]; TOMM20 (IntAct/BioGRID) [PMID 29568061]; VAPA (IntAct/BioGRID) [PMID 28514442, 32296183, 33961781, 35271311]; VAPB (IntAct/BioGRID) [PMID 25416956, 26186194, 28514442, 32296183, 33961781, 35271311].
RMDN2 interacts with VEZT (BioGRID) [PMID 32296183]; YWHAB (IntAct/BioGRID) [PMID 28514442, 33961781].